microRNA set: Multiple System Atrophy
Species: Homo sapiens
Database: miEAA, HMDD precursor

microRNAs (1):
- hsa-mir-202
